GO term: positive regulation of protein localization to cell-cell junction
Species: Bos taurus
Database: Gene Ontology annotations
Description: Any process that activates or increases the frequency, rate or extent of protein localization to cell-cell junction.
Identifier: GO:0150107
Parent terms: is a regulation of protein localization to cell-cell junction; is a positive regulation of protein localization
Regulates: positively regulates protein localization to cell-cell junction
Child terms with annotated genes: positive regulation of protein localization to adherens junction (1)
Aspect: biological process
Evidence codes: IEA electronic annotation

Genes annotated directly (1):
- PECAM1 (platelet and endothelial cell adhesion molecule 1): involved in, IEA

Further genes annotated to more specific terms (1):
DSG3
